GO term: cortical cytoskeleton
Species: Candida parapsilosis CDC317
Database: Gene Ontology annotations
Description: The portion of the cytoskeleton that lies just beneath the plasma membrane.
Identifier: GO:0030863
Parent terms: is a cytoskeleton; part of cell cortex
Child terms with annotated genes: cortical actin cytoskeleton (36); eisosome filament (1)
Aspect: cellular component
Evidence codes: IEA electronic annotation

Genes annotated directly (1):
- MYO1 (myosin 1): located in, IEA

Further genes annotated to more specific terms (36):
- COF1 (cofilin)
- CPAR2_206890 (uncharacterized protein)
- ARP2 (actin-related protein 2)
- CDC3 (septin)
- CDC10 (septin)
- CMP1 (calcineurin catalytic subunit A)
- ARC15 (Arc15p)
- TPM2 (tropomyosin)
- RGD1 (Rgd1p)
- FKS1
- LSP1 (lipid-binding protein)
- CPAR2_400550 (clathrin light chain)
- DNM1 (dynamin-related GTPase)
- CPAR2_104330 (uncharacterized protein)
- CDC14 (phosphoprotein phosphatase)
- CPAR2_400430 (clathrin light chain)
- CDC42 (Rho family GTPase)
- MLC1 (Mlc1p)
- ACT1 (actin)
- DBF2 (serine/threonine-protein kinase)
- MYO2 (myosin 2)
- TPD3 (protein phosphatase 2A structural subunit)
- CHC1 (clathrin heavy chain)
- CRN1 (Crn1p)
- IQG1 (Iqg1p)
- RVS167 (amphiphysin)
- ARC18 (Arc18p)
- BMH1 (14-3-3 family protein)
- SAC6 (fimbrin)
- CST20 (mitogen-activated protein kinase kinase kinase kinase)
- CPAR2_214020 (epsin)
- SEC8 (exocyst subunit)
- HOF1 (formin-binding protein)
- SEP7 (septin)
- BNI1 (formin)
- CDC12 (septin)
